# fatty acid alpha-oxidation

Organism: Escherichia coli K-12
Source: Gene Ontology annotations
Aspect: biological process
Evidence codes: IBA biological aspect of ancestor

A metabolic pathway by which 3-methyl branched fatty acids are degraded. These compounds are not degraded by the normal peroxisomal beta-oxidation pathway, because the 3-methyl blocks the dehydrogenation of the hydroxyl group by hydroxyacyl-CoA dehydrogenase. The 3-methyl branched fatty acid is converted in several steps to pristenic acid, which can then feed into the beta-oxidative pathway.

Genes annotated directly (1):
- oxc (oxalyl-CoA decarboxylase): involved in, IBA

Identifier: GO:0001561
Parent terms: is a fatty acid catabolic process; is a fatty acid oxidation
